# B cell, Nasopharynx, Nasopharyngeal Cancer

Organism: Homo sapiens
Source: CellMarker 2.0
Tissue: Nasopharynx
Condition: Nasopharyngeal Cancer

Marker genes (4):
- CD79B (CD79b molecule): experiment (PMID 32686767)
- CD79A (CD79a molecule): experiment (PMID 32686767, 35096485)
- MS4A1 (membrane spanning 4-domains A1): experiment (PMID 32686767, 35096485)
- CD19 (CD19 molecule): experiment (PMID 32686767)

Cell Ontology: CL:0000236
Papers: Dissecting the heterogeneity of the microenvironment in primary and recurrent nasopharyngeal carcinomas using single-cell RNA sequencing. Oncoimmunology 2022 (PMID 35096485) | Single-cell transcriptomics reveals regulators underlying immune cell diversity and immune subtypes associated with prognosis in nasopharyngeal carcinoma. Cell research 2020 (PMID 32686767)
